# PTPRN2

Organism: Homo sapiens
Source: miEAA, NPInter mature

microRNAs (2):
- hsa-miR-145-3p
- hsa-miR-378a-3p
